Relations of Homo sapiens MINDY4 in MSigDB transcription factor motif sets, through Pathway Commons

MINDY4 has its expression controlled by MAZ; TP53.